Organism: Homo sapiens
Source: ChEA3 tissue library, brain
Content: genes co-expressed with the factor in samples of this tissue

Co-expressed genes (300):
OR4K11P, TSKS, OR2W1, AC018634.9, RP11-453N3.1, RP11-477L16.2, SERPINA5, DYRK3, SPINK8, GUSBP12, SERBP1P2, BNC2, WI2-2221J1.1, AC073325.2, RP11-162I7.2, SPATA19, TRIM60P14, CERS3, UBE2V1P8, RP11-129H15.1, AC007919.19, OFD1P2Y, NFIL3, RP11-618P13.1, ADAM3B,
TRIM61, AC016700.6, MTND4P5, RP11-216P16.6, WDR33, FRG2LP, GOLGA6L11P, CTD-2262B20.1, CHORDC1, RP11-252I14.2, STRIP1, EXOSC10, S1PR2, SLCO3A1, CNGA2, CLDN25, GPR135, SQLE, GAPDHP57, TUFT1, FOXC2, ZNF660, FEM1AP4, EEF1A1P41, RP11-236P24.1,
NDUFA5P7, RP11-430A19.2, SNX9, RP11-447H19.4, RP11-690C23.5, RP11-368M16.5, FADS2B, SLC25A5P4, MTX3, AC016831.5, RP11-592H6.3, JPT2, NT5C1B, ACTBP12, DHX9, RP13-177J6.4, RP11-299J3.6, EZH2, RP11-608O8.2, MCM6, JPT1, LYG2, RP11-298A10.2, RP11-140C5.3, AC079807.1,
MTPAP, RP11-291L19.1, FAT4, CD24, BEND3P2, IER2, MCM4, CTD-2049O17.1, RP11-713C19.1, CTD-2218G20.1, HLTF, CEP85, RP11-157K17.5, KRT18P5, MSANTD2P1, TAF11, SCO1, AMZ1, NFATC2IP, RP11-414C16.1, PPP2R5E, TBX15, PIGCP1, HIKESHI, IGF2BP1,
GP5, APOA5, C8orf48, H3-3A, ARID3B, NEK3, YBX1, RP11-159F24.2, CPNE8, GNAI3, RP11-366M4.11, SUPT16H, RP11-386B13.1, RP11-490K7.4, RP1-169I5.4, CBLL1, MPZL1, PCNA, CCT6A2P, BZW2, AP000304.12, TARS1, CCNK, SIRAL1, POLR2H,
OR2E1P, FAAH2, ACOD1, ODC1, UBQLN3, TCF7L1, GLI2, GNG5B, MTCO3P28, RPS23P10, DKC1, TMTC4, CACFD1, CTD-2210A23.1, CENPV, DUSP10, NOP58, TMEM258, HOXD3, SETMAR, SLC39A9, IGF2BP2, UHRF1, MYD88, KBTBD7,
COPZ1, AC068831.17, AC002069.6, ZWINT, GINS4, NMU, BTNL8, CDCA7, RP4-633H17.2, ONECUT2, FEN1, OR7A1P, RP11-231C14.8, HMGN1, RP11-1137G4.4, EIF3L, TOX, PLA2G2E, MYCN, ESCO2, NUP62, ARIH2P1, TMEM208, MAPRE1, TMSB15A,
RP1-309K20.6, DPM1, CHAF1A, AC002519.6, KRTAP9-2, DNAJC9, HAS2, RBM22P12, OR4C3, GJC1, HPDL, SRP9, PPP1R15A, YIPF6, MYO19, DHX40, RWDD4P2, CRACD, NLRP9, IGKV2OR2-8, IGKV2OR2-2, PATL2, KLHL15, PIGF, RP11-77H9.1,
E2F3, RPL30, LDLRAD2, DHFR, FDFT1, MEX3B, RNF135, ATP5F1AP8, ADGB, SNRPE, HELLS, DEFA11P, TIMM23, AC073135.4, RP11-566F5.2, AC005517.3, IPO9, CNN2, IGDCC3, RCC2, EIF3M, NUDT10, RP11-126M14.1, C10orf120, CDC45,
HNRNPA1P7, RPS29P26, AC063976.7, RP11-174N3.4, RP11-347H15.3, DIAPH3, BRD3, ALG8, ZFYVE9P2, TCP11X1, RPS27, LY6G6C, ACTL6A, MYBL2, RAP2B, SUMO4, SLC19A1, HNRNPAB, RP11-31K23.1, EIF1AD, SLBP, RRN3P2, MIDN, GOLT1A, SAA3P,
IGLV8OR8-1, OR52E8, PCBP1, GINS2, NPIPA2, SETD5, RP11-69I13.1, SRSF7, NR2F2, POLR3D, TMED10, NPB, SFTPA1, OR52P1, RP1-102E24.9, GRK5, OR6F1, CH17-248H7.2, E2F2, RP11-315D16.2, EIF3F, ESRRAP2, TMEM116, NGLY1, RGSL1,
RP11-20I6.1, SNRPG, GAREM2, PSMG1, RP11-331N16.1, AC068135.1, TMEM97, RP11-861E21.3, GAPDHP73, TXN, ILF3, RPS3, PRKCI, IMPDH2, SMO, PABPC1, STIMATE, RP11-29A2.1, DDAH2, MCM7, RDH10, RMI2, GNG10P1, DEK, LDLR

Transcription factor: KLF11 (KLF transcription factor 11)
